# hsa-miR-1268

Organism: Homo sapiens
Source: Enrichr library TargetScan microRNA 2017
Set type: predicted targets of a microRNA
Resource: http://www.targetscan.org/

Genes (1055):
CAPNS1, PDK3, MPRIP, NEFL, GLG1, KIAA1143, CGNL1, FAM117B, KCNAB3, PGAP1, GNS, HR, EHD2, LRRC15, TVP23C, SBF1, RER1, LRTOMT, POM121, KLK9, FAM131B, FAM169BP, OTUD6B, MOAP1, ISL2,
PRICKLE4, KPNA4, NKIRAS2, TOR4A, BABAM2, RALGPS1, PLEKHG2, PIN4, NDUFC2, CPT1A, SLC41A2, SLC39A3, FAM114A1, EFNB1, TNFRSF11A, DEDD, MITF, KIAA1210, CENPN, VPS4A, ANAPC2, SEPTIN1, ARHGAP6, MYO1C, IREB2,
ATP9A, SFXN1, ZNF493, PDE6B, HOGA1, ARF1, STMN2, PPP6R1, PPP1R12B, SERPINB9, FCRL6, TOMM40, CASK, CEP41, CDSN, GNG2, N4BP1, CIROZ, MTPAP, ARMC6, SSBP3, ATRX, REXO1L1P, SLC5A5, FBXL18,
TMEM102, FCN1, GPR12, JMJD6, ACOXL, CRIP2, EXTL3, USP9X, ZFPM1, HSPG2, SNX15, LRPAP1, C12orf43, ING5, LGI3, SERF1A, KIAA0513, INPP4A, FRMPD4, ZBTB38, GRK6, KCNQ1, SLC25A35, KIF26A, TLE5,
PFKL, MELTF, SH3BP5L, UNC13D, TOR1AIP2, DES, DCP2, SASH1, RHBDD1, EVI5L, KRT77, SMARCC1, CORO1B, MXD3, SLC35F2, INPP5B, GM2A, FPR3, CYTH3, MYLK2, FIGNL2, C11orf58, CELF5, TGFB1I1, CPLX1,
POLR2J2, SPOCK1, MS4A10, DCAF7, RNF170, GALNT6, H6PD, WNT7B, FGFR1, MXD4, EFNA2, EML1, FAM193A, IBA57, GNAO1, TBCCD1, ZNF319, TOX4, POM121C, MDK, MAPK1, MATN4, UFM1, WHAMM, C3orf70,
PRKAR1B, CLMN, BCL2L15, CCDC124, LINC01465, ZNF580, SDC1, ZFTA, GTPBP6, ZNF850, TMED10, FAM43B, CEP131, HTRA3, RAB3D, NICN1, TMEM154, TMC4, TEP1, ZNF619, PHAX, HTR1D, DLGAP4, CA5B, CUX1,
HES3, IL17REL, ALKBH5, SH3BP2, ARC, PTPRN, C1GALT1, IP6K1, TRIM67, GDF10, FRAT1, ARHGAP27, SPCS3, CACNA1H, ZCCHC8, KIF1C, GPR132, ANKRD52, SLX4, ZFP42, TRAPPC9, RBFOX3, RCC2, FOXK1, TAPBP,
PKD2, PBX2, CHCHD5, CMIP, TMEM242, SPICE1, GREB1, MYO5C, ZNF714, TERF1, CEACAM7, SUN2, NEUROG2, TRMT61A, TENM1, DGKQ, HDAC2, ZBTB3, NSD2, POLR1D, PTGIS, TNFRSF10B, ZNF554, NMNAT2, FBXO46,
RNF220, RABL2A, MCF2L2, TGM3, PLA2G2F, APOL2, POLH, SLC39A13, NFKBIE, DOK7, DAB2IP, SLC26A1, RASGRP4, TMEM108, MSMO1, PPIL1, CAMK2G, SLC6A17, DENR, CAMLG, PLIN4, COL8A2, EFR3B, FOXQ1, PCARE,
NANOS1, TMEM236, CCDC141, TRDMT1, NDUFA8, MMS22L, PKD1L2, SEMA3D, DBH, JRK, BNC2, SCGB1A1, RANBP3, STK40, CYB5R3, LAIR1, TNPO2, SYNRG, RAB35, PNMA2, GPI, VPS53, RNF168, EHD3, PRRX2,
TSPAN31, PYY, SRI, ADGRA1, ZNF785, FLYWCH1, TLL1, TSPAN4, SLC35C1, SLC24A4, PRKCA, ZNF865, BBS5, PACSIN1, NANP, DIO3, ZNF417, CYP2S1, PHF5A, SLC35E2A, ZSCAN22, KRTAP10-4, NF2, MMEL1, UPK3BL1,
NUP43, CPNE7, KITLG, KIAA0930, EIF5A2, CAMTA2, SPTB, NOL9, SPATA31D3, GPANK1, GLI3, RNF4, ZYG11A, CEACAM19, ANK1, BORCS8, MAFK, TSPAN18, TTLL12, PTGR3, MYLK3, ZC3H8, DHFR, SEC61A1, SCARB1,
SCARF1, ZBTB8A, FCRL5, TAB1, OR7D2, ZNF506, STK32B, FZD1, NDUFS2, SLC24A2, CYP2F1, ZNF512B, RASD2, C8A, SLC6A8, AQP6, C19orf44, YAP1, CHSY1, ZNF652, CPM, GALNT17, PSMD8, LPGAT1, TRNAU1AP,
ARRB1, JDP2, PEAK3, CCDC117, CEP170B, MPIG6B, SMAD9, KLHL25, E2F1, TKFC, GPIHBP1, PAN2, PNMA3, C1QTNF6, ICMT, TRPV1, TMEM209, BTBD7, ANKS6, PTPN14, EPG5, CDK5R2, TRIO, MXD1, GNG7,
TRARG1, LINC03122, TEX44, ADGRL1, USP13, ZNF740, ZNF589, MGRN1, ST6GAL2, FSCN1, SGTB, FJX1, CPSF2, MYEF2, NOM1, LRRC20, NDUFA11, LMNB2, DUSP15, FAXDC2, LINC02908, FMNL3, ZNF250, GCGR, RAB11A,
MADD, PDCD11, ARHGEF26, PTPN1, RNF125, AGMAT, GGCX, SRGAP1, CSF1, STXBP1, SRGAP2, RAB11FIP4, PYCR1, PER2, TMEM266, SCML2, CDC42BPA, NDST3, ATM, ZNF579, NOTCH1, SAPCD2, ANKRD13B, UNC5A, RMND1,
ZNF587, TAF8, PIK3R3, TENM4, ZSCAN18, TBX5, PATE1, MGLL, FOXRED2, TBC1D20, RNF207, FOXD4L3, POLR2J3, KRT3, UVSSA, ALPG, SCAI, UBXN2B, RBM3, PTPN3, TOM1L2, RING1, VMA21, ATP11A, CNN2,
UQCC3, HTT, KCNJ5-AS1, CRTAP, SLC30A7, NOCT, FBXL20, RREB1, SYT15, CSF2RA, INHBC, CPT1B, NKAIN2, DIRAS1, CD247, MDM2, ALX4, PPAN-P2RY11, FZD4, KIAA2013, CX3CL1, TMC1, PLEKHM2, KNDC1, PKNOX2,
MTHFSD, LZTS1, ZNF555, ALKBH4, RBM43, MRPL4, IGF1R, CERS1, HRH4, KCNA3, C1orf210, ZFYVE26, TERF2, CACNG3, CCDC85C, NPTX2, ZNF431, FBXL7, B4GALNT3, KCNE4, TUSC1, E2F2, FAAP20, DHX15, USB1,
SLC52A3, RALBP1, SMG1, HPSE, PPARGC1B, CT62, SPACA7, VENTX, ITGAM, FZD9, ICOSLG, MINK1, CRKL, CD2BP2, NFIB, SPATA31D4, PRICKLE3, HOXB3, AHNAK, PODN, DNAJB12, NES, ZNF765, ZNF585B, SLC4A11,
SLC15A1, IQCJ, ATCAY, ZZEF1, IL2RA, PSKH1, CAPN12, CDK18, ZCCHC4, CCNF, JAKMIP3, INMT, SDE2, HDAC4, BICD2, DFFB, PAX8, PPID, CABIN1, CHMP6, IL24, TMEM151A, CLSTN1, FAM222A, SLC2A6,
FUT2, BTN2A1, OPN4, TMEM119, FAM219A, ERCC2, SHOX2, SNX6, FAABTP, DNAL4, KIF24, FAM228A, TPCN2, KCNF1, KALRN, GABRR2, GGA2, EXD1, AASS, TRIM27, S1PR2, CCNL2, LINGO3, RNF39, KLHL5,
PAK6, FBXW2, LTB, NLGN2, MPZ, POU2F1, ZNF2, DRC8, HABP4, DPYSL4, SEZ6, ABAT, RASSF2, ADAMTS17, CHST1, PHLDA1, HMGA1, ATG7, CDH6, PRR18, ITPKB, BCL7A, NFIX, TRL-AAG2-3, C22orf46P,
DTWD2, CDC25B, EFNB2, TDRD1, MAN2B2, SLC9A8, EMILIN1, TRPC4AP, PODNL1, SLC6A9, CHD5, ZNF641, FKBP9, SMDT1, PITPNM2, AGAP2, MAPK8IP2, C7, RASL10B, DUS1L, RABL2B, PRKN, SERF1B, COX15, NRSN2,
PLEKHG4B, LRCH4, ECEL1, ZBTB45, ZNF282, ALG1, ZMIZ2, SC5D, P2RY11, ST6GAL1, GLT1D1, CAMKK2, BCL2L11, PER1, HPD, ZNF490, SHISA3, TGIF2, NAV1, CSMD3, ZNF827, GATAD2B, P2RY8, FOXD4L5, UBQLN4,
MILR1, ADAM8, MOB3A, LMF1, CHRNA4, ARHGEF37, ZNF737, SPOUT1, REEP3, BICRA, EPB41, JPH4, ZFP41, TECPR2, ORAI2, PPFIBP1, NTSR1, SAMD8, NFYA, KIAA0319, ABCC1, RRAGD, ZFX, GRID2IP, FOSB,
TMCO4, NRL, LASP1, ESRRA, FOXE3, NFATC3, ZFR2, ADM5, PSORS1C2, CARD10, IL17RA, NUDT15, ZHX3, TMEM250, GNG13, HELZ2, ENTREP2, CTSS, TADA3, HES7, FOXD4L4, HELZ, SNX27, CHD6, UNC5B,
ADAMTS4, SLC22A23, GRIN2D, PHF21B, TK1, EXPH5, KIAA1671, SHISA7, NPDC1, TLX2, SOCS5, PPP1R15B, TMEM201, PRND, SCRT1, KLK1, PDPK1, VPS41, IGDCC4, LPP, SH3TC2, ISM1, STK4, PSME3, SPRYD7,
KIF13B, GNE, EGR4, RTN4, CAVIN3, SFTPB, ZNF135, MGAT3, VAC14, HCN2, GTPBP1, DNAJC5, DHCR7, TMEM184A, AKAP13, FCHSD1, ZNF621, RCC1, DSC2, ZDHHC20, CELF3, IER5, SDK2, GALNT9, PPP2R5C,
EOGT, GNL3L, MLLT6, ARHGAP26, SLC12A9, MEOX1, SEC14L2, GK5, ZNF345, PALM, EHD1, GATD1, ELFN2, STMN1, HDLBP, RECQL5, SORCS2, SPOCK2, LARS2, TMEM235, CARD8, CEP104, MIMS1, PIP5K1C, CCDC125,
CD34, GNAI2, RTL6, SLC27A4, ATP13A3, OLFM2, SPMIP5, TIMM10B, TMEM121, ZNF280C, RIN3, HRAS, TRAF6, PFKFB2, P2RY13, NFATC1, ZMIZ1, TMEM129, SOX12, RPS6KB2, RPS6KA2, TBC1D13, FNBP1, PADI2, ADORA1,
ARHGAP11A, ARNT2, ATXN2L, EEPD1, CHST6, UCK2, SCN4A, MAFF, COL6A2, ZNF784, WWP2, BARHL1, TSPAN10, STK11, PAPLN, COX6B2, C17orf107, SCAMP3, SLC11A1, CDKN2A, ZNF713, LURAP1L, TSPAN15, APOL6, CBFA2T2,
CYP4V2, TCTN2, BAIAP2, CILK1, RAVER2, TFDP2, HP1BP3, CBFA2T3, DENND1A, ODF2, TENT4A, LBH, NXF1, FOXK2, RBFA, LYZ, WIPI2, TRIM8, GRHL2, UBE2O, TMEM132C, C16orf54, EPS8L2, COX10, SFRP4,
PLEKHM1, FOXJ1, ULK2, MTX3, ITPR3, STX1B, VSIG1, ARHGEF10L, SLC30A6, AGAP3, TEX28, REXO1, ATOSB, SCGB1C1, HUS1, MOSPD2, TRIM29, TNS4, ARMH3, FOXD4L1, PSD4, CEPT1, IL2RB, UBE3B, ZBTB40,
FAM53B, CFAP418, MEF2A, TPMT, TP73, STMN3, FTO, KIF1A, MCUR1, OLFML2A, TPPP, RPS24, C6orf136, C1orf21, CR1, LTO1, AFAP1, PLXND1, DLGAP2, PAX2, MAP1S, UNC13A, NSL1, SNX8, SENP5,
ZNF623, TSPYL1, BRI3, GNAI3, TRIM13, UCK1, SRRM4, LRFN1, BTBD2, IGFBP3, SKA2, SARM1, SMARCA5, NPTX1, ZFAND5, MVB12A, BTNL3, RRP15, TNNI1, TSPO2, GFRAL, ASB1, DOK3, HRH3, ERCC1,
LLGL1, GRB7, RNF8, BTN2A2, NCS1, DIDO1, RASA3, WDR81, APOBEC3D, C8orf82, TMEM229A, CLSPN, PHKG2, BNIPL, TRAPPC2, CCL22, HIF3A, KXD1, PRR11, SIN3A, SACK1H, CYP4F22, KIF26B, WNT6, FAM107A,
CATSPER2, SETBP1, HSPA12B, RFLNB, IQSEC1, SCN4B, PTPRJ, DAND5, SCARB2, RLIM, SCAMP4, ZNF19, EEF2, COMMD4, SLC8A2, MOB3B, IL6R, CRTC1, IMP3, FUT1, SLC36A2, PLCXD1, IGHMBP2, TMEM33, TSN,
PCBP4, MVB12B, CD300LG, TRIM59, AUNIP, SLC25A47, TBC1D24, BARX1, GPR37L1, GALNT16, OPRL1, HOOK3, PRELP, RPUSD1, BMP8A, ATG4B, SLC35F1, HAVCR1, SKA1, ADPGK, SOCS4, COX18, RBM19, SIGLEC8, NPC1L1,
DTX2, TBXA2R, SARS2, CLDN15, SPATS2L, CELSR1, HIGD1A, ADCY1, PANX2, STUM, QSOX2, SOX11, C20orf203, HAUS5, AGPAT4, CACNG8, CD300C, SLC35F6, PGR, INHA, KIDINS220, ZNF395, HAPLN4, TOLLIP, CAVIN1,
STAC2, ST3GAL3, NUMBL, CAPN9, GLB1L2, FKRP, SKI, COG2, NDRG4, AP5Z1, NCOR2, ZC3HAV1, TNFAIP2, XIAP, SCRT2, UGT3A1, CBX5, ADAMTSL2, LONRF2, ZNF213, FOXD4L6, ZNF653, NAA38, THEM6, SNX29,
AHCTF1, GATA4, MROH6, RDH10, CREBBP
